Organism: Homo sapiens
Source: Orphanet rare diseases and associated genes

Associated genes (3):
- HBB (hemoglobin subunit beta): disease-causing germline mutation(s), PMID:18932066
- HBD (hemoglobin subunit delta): disease-causing germline mutation(s), PMID:1301204
- HBG1 (hemoglobin subunit gamma 1): disease-causing germline mutation(s), PMID:18932066

Disease: Delta-beta-thalassemia
Delta-beta-thalassemia is a form of beta-thalassemia characterized by decreased or absent synthesis of the delta- and beta-globin chains with a compensatory increase in expression of fetal gamma-chain synthesis.
Identifier: ORPHA:231237
Parent terms: is a Beta-thalassemia and related disorders
